GO term: purine nucleotide biosynthetic process
Species: Caenorhabditis elegans
Database: Gene Ontology annotations
Description: The chemical reactions and pathways resulting in the formation of a purine nucleotide, a compound consisting of nucleoside (a purine base linked to a deoxyribose or ribose sugar) esterified with a phosphate group at either the 3' or 5'-hydroxyl group of the sugar.
Identifier: GO:0006164
Synonyms: purine nucleotide anabolism; purine nucleotide biosynthesis; purine nucleotide formation; purine nucleotide synthesis
Parent terms: is a purine nucleotide metabolic process; is a nucleotide biosynthetic process; is a purine-containing compound biosynthetic process
Child terms with annotated genes: NADP+ biosynthetic process (1); purine ribonucleotide biosynthetic process (81); NAD+ biosynthetic process (9); purine nucleotide salvage (8)
Aspect: biological process
Evidence codes: IBA biological aspect of ancestor; IEA electronic annotation

Genes annotated directly: involved in, IBA (5):
- F38B6.4 (Phosphoribosylglycinamide formyltransferase)
- pfas-1 (putative phosphoribosylformylglycinamidine synthase)
- ppat-1 (Amidophosphoribosyltransferase)
- prps-1 (ribose-phosphate diphosphokinase)
- W04G3.5 (Ribose-phosphate pyrophosphokinase N-terminal domain-containing protein)

Genes annotated directly: involved in, IEA (5):
gmps-1 T22D1.3 adss-1 atic-1 paic-1

Further genes annotated to more specific terms (83):
- odr-1 (guanylate cyclase)
- asg-2 (putative ATP synthase subunit g 2, mitochondrial)
- haao-1 (3-hydroxyanthranilate 3,4-dioxygenase)
- gcy-6 (Receptor-type guanylate cyclase gcy-6)
- acy-1 (adenylate cyclase)
- gcy-5 (Receptor-type guanylate cyclase gcy-5)
- nprt-1 (Nicotinate phosphoribosyltransferase)
- F17C8.9 (Aspartate dehydrogenase domain-containing protein)
- daf-11 (Receptor-type guanylate cyclase daf-11;guanylate cyclase)
- atp-2 (ATP synthase subunit beta, mitochondrial)
- asb-2 (ATP synthase F(0) complex subunit B2, mitochondrial)
- acy-2 (adenylate cyclase)
- nadk-2 (NAD kinase 2, mitochondrial)
- gcy-27 (Receptor-type guanylate cyclase gcy-27)
- gcy-29 (Receptor-type guanylate cyclase gcy-29)
- ndk-1 (Nucleoside diphosphate kinase)
- nmat-1 (Nicotinamide-nucleotide adenylyltransferase)
- cox-5B (COX5B-domain-containing protein)
- F13E6.2 (Adenylate kinase isoenzyme 5)
- gcy-11 (Receptor-type guanylate cyclase gcy-11)
- kynu-1 (Kynureninase)
- Y69A2AR.18 (F-ATPase gamma subunit)
- F38B2.4 (Adenylate kinase isoenzyme 1)
- T26E3.7 (ATPase F1/V1/A1 complex alpha/beta subunit nucleotide-binding domain-containing protein)
- gcy-14 (Receptor-type guanylate cyclase gcy-14)
- nmat-2 (Nicotinamide/nicotinic acid mononucleotide adenylyltransferase 2)
- gcy-18 (Receptor-type guanylate cyclase gcy-18)
- qns-1 (Glutamine-dependent NAD(+) synthetase;NAD/GMP synthase domain-containing protein)
- gcy-22 (Receptor-type guanylate cyclase gcy-22)
- gcy-33 (Soluble guanylate cyclase gcy-33;guanylate cyclase)
- gcy-23 (Receptor-type guanylate cyclase gcy-23)
- gcy-28 (Receptor-type guanylate cyclase gcy-28)
- hpo-18 (ATP synthase subunit epsilon, mitochondrial)
- gcy-15 (Receptor-type guanylate cyclase gcy-15)
- kmo-1 (Kynurenine 3-monooxygenase)
- gcy-7 (Guanylate cyclase;Receptor-type guanylate cyclase gcy-7)
- exc-12 (Protein PNS1)
- gcy-1 (Receptor-type guanylate cyclase gcy-1)
- gcy-21 (Receptor-type guanylate cyclase gcy-21)
- gcy-9 (Receptor-type guanylate cyclase gcy-9)
- adsl-1 (Adenylosuccinate lyase)
- adk-1 (Adenosine kinase)
- atp-3 (Oligomycin sensitivity conferral protein)
- gcy-25 (Receptor-type guanylate cyclase gcy-25)
- pnp-1 (Purine nucleoside phosphorylase)
- Y82E9BR.3 (ATP synthase c subunit)
- gcy-31 (Soluble guanylate cyclase gcy-31;guanylate cyclase)
- gcy-8 (Receptor-type guanylate cyclase gcy-8)
- gcy-32 (Soluble guanylate cyclase gcy-32)
- R04F11.2 (ATP synthase F(0) complex subunit e, mitochondrial)
- gcy-13 (Receptor-type guanylate cyclase gcy-13)
- gcy-4 (Receptor-type guanylate cyclase gcy-4)
- R05D3.6 (Putative ATP synthase subunit epsilon, mitochondrial)
- gcy-19 (Guanylate cyclase)
- gcy-34 (Soluble guanylate cyclase gcy-34)
- gcy-17 (Receptor-type guanylate cyclase gcy-17)
- vha-10 (putative V-type proton ATPase subunit G)
- gcy-35 (Guanylate cyclase domain-containing protein;Soluble guanylate cyclase gcy-35)
- R53.4 (Putative ATP synthase subunit f, mitochondrial)
- gcy-12 (Receptor-type guanylate cyclase gcy-12)
- atp-6
- aprt-1 (Adenine phosphoribosyltransferase)
- asg-1 (putative ATP synthase subunit g 1, mitochondrial)
- acy-4 (adenylate cyclase)
- atp-5 (ATP synthase subunit d, mitochondrial)
- F58F12.1 (ATP synthase subunit delta, mitochondrial)
- gcy-20 (Receptor-type guanylate cyclase gcy-20)
- pps-1 (Sulfate adenylyltransferase)
- let-754 (Adenylate kinase)
- asb-1 (ATP synthase F(0) complex subunit B1, mitochondrial)
- unc-32 (V-type proton ATPase 116 kDa subunit a 1)
- atp-1 (ATP synthase subunit alpha, mitochondrial)
- acy-3 (adenylate cyclase)
- guk-1 (guanylate kinase)
- gcy-3 (Guanylate cyclase;Receptor-type guanylate cyclase gcy-3)
- atp-4 (ATP synthase-coupling factor 6, mitochondrial)
- ampd-1 (AMP deaminase)
- ZC262.5 (Putative ATP synthase subunit epsilon, mitochondrial)
- ndx-4 (Bis(5'-nucleosyl)-tetraphosphatase)
- hprt-1 (Hypoxanthine phosphoribosyltransferase)
- cyc-1 (Cytochrome c domain-containing protein)
- gcy-37 (Soluble guanylate cyclase gcy-37)
- gcy-36 (Soluble guanylate cyclase gcy-36)
